# complement component C1 complex

Organism: Homo sapiens
Source: Gene Ontology annotations
Aspect: cellular component
Evidence codes: IBA biological aspect of ancestor; IDA direct assay; NAS non-traceable author statement; TAS traceable author statement

A protein complex composed of six subunits of C1q, each formed of the three homologous polypeptide chains C1QA, C1QB, and C1QB, and tetramer of two C1QR and two C1QS polypeptide chains.

Genes annotated directly (5):
- C1QA (complement C1q A chain): part of, IDA PMID:23650384; NAS PMID:28104818; IDA PMID:2988513; IDA PMID:34155115; 4 more
- C1R (complement C1r): part of, IDA PMID:23650384; NAS PMID:28104818; IDA PMID:2988513; IDA PMID:34155115; 2 more
- C1QC (complement C1q C chain): part of, IDA PMID:23650384; NAS PMID:28104818; IDA PMID:2988513; IDA PMID:34155115; 3 more
- C1S (complement C1s): part of, IDA PMID:23650384; NAS PMID:28104818; IDA PMID:2988513; IDA PMID:34155115; 2 more
- C1QB (complement C1q B chain): part of, TAS PMID:1706597; IDA PMID:23650384; NAS PMID:28104818; IDA PMID:2988513; 4 more

Identifier: GO:0005602
Parent terms: is a extracellular protein-containing complex
